microRNA set: TP73
Species: Homo sapiens
Database: miEAA, TransmiR Transcription factors precursor

microRNAs (97):
- hsa-mir-101-2
- hsa-mir-10527
- hsa-mir-107
- hsa-mir-11401
- hsa-mir-1204
- hsa-mir-1206
- hsa-mir-1208
- hsa-mir-12125
- hsa-mir-12136
- hsa-mir-1246
- hsa-mir-1272
- hsa-mir-1324
- hsa-mir-143
- hsa-mir-145
- hsa-mir-149
- hsa-mir-1587
- hsa-mir-1908
- hsa-mir-190b
- hsa-mir-193a
- hsa-mir-200a
- hsa-mir-200b
- hsa-mir-202
- hsa-mir-205
- hsa-mir-2117
- hsa-mir-224
- hsa-mir-3143
- hsa-mir-3165
- hsa-mir-3178
- hsa-mir-3191
- hsa-mir-342
- hsa-mir-34a
- hsa-mir-34b
- hsa-mir-34c
- hsa-mir-3658
- hsa-mir-3922
- hsa-mir-3972
- hsa-mir-4263
- hsa-mir-429
- hsa-mir-4296
- hsa-mir-4306
- hsa-mir-4420
- hsa-mir-4485
- hsa-mir-4511
- hsa-mir-4518
- hsa-mir-452
- hsa-mir-454
- hsa-mir-4640
- hsa-mir-4664
- hsa-mir-4669
- hsa-mir-4688
- hsa-mir-4691
- hsa-mir-4736
- hsa-mir-4738
- hsa-mir-4764
- hsa-mir-4774
- hsa-mir-4802
- hsa-mir-5003
- hsa-mir-5007
- hsa-mir-505
- hsa-mir-544b
- hsa-mir-548j
- hsa-mir-548l
- hsa-mir-5689
- hsa-mir-578
- hsa-mir-582
- hsa-mir-583
- hsa-mir-585
- hsa-mir-6073
- hsa-mir-612
- hsa-mir-616
- hsa-mir-619
- hsa-mir-634
- hsa-mir-639
- hsa-mir-6499
- hsa-mir-6504
- hsa-mir-6506
- hsa-mir-6509
- hsa-mir-6512
- hsa-mir-6529
- hsa-mir-6730
- hsa-mir-6732
- hsa-mir-6758
- hsa-mir-6785
- hsa-mir-6799
- hsa-mir-6815
- hsa-mir-6829
- hsa-mir-6842
- hsa-mir-6860
- hsa-mir-6867
- hsa-mir-6872
- hsa-mir-6887
- hsa-mir-7113
- hsa-mir-7848
- hsa-mir-7854
- hsa-mir-7855
- hsa-mir-8067
- hsa-mir-944
